MPLKIP (Homo sapiens): relations recorded in MSigDB transcription factor motif sets

MPLKIP has its expression controlled by AR; CDC5L; LEF1.